GO term: regulation of vascular endothelial growth factor production
Species: Sus scrofa
Database: Gene Ontology annotations
Description: Any process that modulates the frequency, rate, or extent of production of vascular endothelial growth factor.
Identifier: GO:0010574
Parent terms: is a regulation of cytokine production
Regulates: regulates vascular endothelial growth factor production
Child terms with annotated genes: positive regulation of vascular endothelial growth factor production (22); negative regulation of vascular endothelial growth factor production (1)
Aspect: biological process
Evidence codes: IEA electronic annotation

Genes annotated directly (2):
- CCR2 (C-C motif chemokine receptor 2): involved in, IEA
- IL6 (interleukin 6): involved in, IEA

Further genes annotated to more specific terms (22):
- SARS1 (seryl-tRNA synthetase 1)
- C5AR1 (complement C5a receptor 1)
- BRCA1 (BRCA1 DNA repair associated)
- LOC110260995 (C-X-C motif chemokine 17-like)
- C3AR1 (complement C3a receptor 1)
- HPSE (heparanase)
- PRL (prolactin)
- LOC100737180 (C-X-C motif chemokine 17)
- SULF2 (sulfatase 2)
- ATF4 (activating transcription factor 4)
- EIF2AK3 (eukaryotic translation initiation factor 2 alpha kinase 3)
- GATA4 (GATA binding protein 4)
- SULF1 (sulfatase 1)
- C5 (complement C5)
- NOX1 (NADPH oxidase 1)
- CYP1B1 (cytochrome P450 family 1 subfamily B member 1)
- ARNT (aryl hydrocarbon receptor nuclear translocator)
- RELA (RELA proto-oncogene, NF-kB subunit)
- IL1A (interleukin 1 alpha)
- ISL1 (ISL LIM homeobox 1)
- C3 (complement C3)
- HIF1A (hypoxia inducible factor 1 subunit alpha)
